PMC5359956-12864 2017 3625 MOESM1 ESM.xlsx-A5-WA5-5 UP
Homo sapiens, Enrichr library Rummagene signatures

Study: PMC5359956
Set type: gene sets mined from supplementary tables of open-access papers
Resource: https://rummagene.com/

Labelled up (493):
ANXA7, ZC3HAV1, CRLS1, MUC2, ADCY9, B4GALT4, GFRA2, MAL, RGS14, JOSD1, AGRN, SLC22A4, COL1A1, JTB, NECAB3, HEY1, ST3GAL2, ENTPD2, ADIPOQ, ESCO2, MTARC2, TSSC4, PROP1, SMOC1, RAB40AL,
RELN, ARID1A, HSPB7, BTNL2, FEM1B, MT-ND5, PRDM9, IRF2BP2, SCHIP1, REL, SAMD4A, EDEM3, FAM86B2, CACNA1C, ZDHHC8, KLF1, EPHB3, HSPB8, ROCK1, COL14A1, ACAA1, LRRC20, RAB40A, PRICKLE2, GCLM,
NR2E3, WDR81, COL4A2, SLC8B1, FGF2, MAB21L1, PRPF8, TMUB1, HYOU1, NXNL2, ABCC3, SLC6A9, SYNC, P3H3, DHX30, FGFR1, MCAM, ASH2L, IFT172, ENPP1, AIPL1, ID4, HYAL1, PSMD11, POU2F3,
EXOC3L1, POPDC2, REEP2, OSR2, SUPT5H, SLC27A4, MAPT, COL24A1, TCF7L1, UCHL1, USP31, RFT1, CCR2, CLSTN1, MGRN1, MGAT3, DLX6, RERE, POLG, EMILIN2, ACADS, RTN4RL2, AANAT, RAI2, PSTK,
BTBD17, ABHD12, LRRFIP1, ASB13, HAPLN2, RAB40B, CHCHD1, ARID5A, CDH2, APP, PPARGC1B, MSRB3, IGFBP4, COL11A1, GRK6, AP3B2, ACE, RXRA, COL6A2, FNDC1, SLC28A2, DLX5, ANGEL1, PENK, MT-ND4L,
SMO, PPEF2, CORO1C, PLEKHA6, CFAP45, LUC7L3, CLDN11, B4GALT2, GATA5, GRK2, GDF3, MT-CO1, LRRC61, PRRC2B, PDLIM7, HELZ2, ACBD7, KIAA1958, POM121C, OTOP2, RNPEPL1, NAGPA, PARP6, FLNA, DCTN4,
MICALL1, FZD7, INPP5J, ZNF703, PCBD1, SARDH, NMB, FXYD6P3, KCND2, CNN1, HOXD3, DLGAP3, RYR3, TRPC4, THRA, SEC24B, NACC2, NDUFC2, FLII, PANK1, GPR20, CHRDL1, KCNB1, POFUT4, UCKL1,
CHGB, CSRP1, IFIH1, NDUFC2-KCTD14, SLC25A37, CYGB, DGKZ, MEF2D, FCHSD2, SOAT1, TYW2, TADA1, HSPG2, GBP7, ZPBP2, KCNF1, FAM234A, HOXA3, LPAR1, CERCAM, NKX3-2, RD3, SLC38A7, BSX, TENM2,
DYNC2I2, ATP1A3, SLC8A1, PLEKHH3, NCOA2, LAMB2, CRAT, UBTD1, CDKN1B, SIK1, COPA, THY1, KCNK2, ADAMTS5, NCAM1, NEK8, MTCL2, ERLIN1, EGFL7, HS3ST2, CLDN5, KLHL21, TRIM29, ATL1, MYH11,
FILIP1L, SLITRK2, TLN1, MAOB, TNXA, NACAD, SHPK, MT3, MAN2A2, SFRP5, FURIN, RNF207, ITGA3, NES, MT-ND4, GEM, MANF, TFDP2, ACLY, ADAM33, DES, COL9A3, ANKRD40, JCAD, ERBB3,
ATP2A2, UTP4, LOXL2, FOXF1, TCF12, TET3, ALPL, ISLR2, FAIM2, FRS3, ECM2, CREBBP, NBEAL2, KLHL10, THOC5, NCS1, SLC19A1, PTPRF, ZFYVE19, ADCY8, FAM86B1, TAOK3, SLC16A13, SF3B6, VIP,
NDFIP2, PXK, TRPM2, APOO, CASKIN2, WIPF1, MS4A15, ELMO3, SLC39A14, UGT1A1, MAB21L2, HOXA4, LIMK1, GJA4, G3BP1, TRIM8, SNX21, SEC31B, ASCL1, PNOC, PSD, PPP1R14C, SLC9A8, PLXNA4, MAN1C1,
NTN1, HSPB1, TMEM35A, CALD1, SLIT3, GPAT2, CCNI, SCTR, CNP, MEIS2, SMG6, GNRHR, HNRNPDL, LTBP2, PDXP, NCKAP1L, LHFPL5, CHN1, SEMA4B, TNRC18, PRDM7, GLIS2, MRPL32, FA2H, ASTE1,
RBPMS2, P3H2, NHSL2, CAP2, SRR, PHLDB1, MARCKS, SERBP1, BRPF1, TYSND1, LIN54, SNCB, ACTA1, S100B, DIO3, DKK1, SMARCA2, FERMT2, SS18L2, NEFM, NEUROG2, GJA8, MAPK8IP3, ARHGEF11, OXCT1,
MLLT6, IGSF21, TAGLN, PTGS1, EXT1, CSPG5, HIC1, IGFBP2, RAB26, KLHDC8B, TLE3, SERINC2, EXOC3, ZP1, PRKAB2, FASTK, RIOX2, CRYL1, TUBB2B, TMEM184A, MYL9, SORL1, BUD13, DNMT3B, CRYBB2,
APPL1, RAP1GDS1, FZR1, SCX, NDRG4, DAD1, FBRSL1, HMOX2, FBXL14, TCIRG1, DUSP14, PIGS, EEFSEC, TACR2, SPSB4, SLC25A28, SOBP, COL4A5, CLDN12, AKAP8L, ARHGAP8, CRP, GBF1, GADD45B, FZD2,
HDAC7, HHEX, ASPHD2, GBP4, PANX3, ASPNAT, LSAMP, NDUFAB1, NFIC, SLC2A1, H2AC12, WNT3, U2SURP, ZFTRAF1, VPS37A, UNG, DMD, DNER, DUSP18, NSD1, TLX1, MXI1, SMTN, TMEM255B, CPTP,
CFAP65, RHOC, GREB1L, MT-CYB, PSAT1, HMCN1, DUSP26, EEF2KMT, CPNE7, SMAD6, GTF2H1, CLCN7, SYN2, RNASEL, RBL2, FLYWCH2, FXYD6, CHRD, TNXB, LDB1, ZNF414, ABHD11, CTXN1, OLFML2B, NCKIPSD,
PPP1R1B, COQ10A, FN1, MYH10, DDR2, PTP4A2, PSMA4, NKAP, GIPR, DERL3, CRYZ, PDZRN3, ACTN1, VDR, POM121, IKZF1, CUL7, COMMD8, ZFHX3, ANK2, TMEM184B, MIA3, CADM2, ACTN4, POM121B,
UBE2F, AHNAK2, TANGO6, NRP2, SAMD5, COL3A1, ZFP91, MOB1B, RNF217, RASA3, FMOD, FAM110D, IL11RA, WFDC1, COL5A1, SEC31A, ZNF341, PCDHGC3
